Organism: Candidozyma auris
Source: Gene Ontology annotations
Aspect: cellular component
Evidence codes: IEA electronic annotation

Genes annotated directly (1):
- B9J08_003034: located in, IEA

GO term: microtubule minus-end
The end of a microtubule that does not preferentially grow (polymerize).
Identifier: GO:0036449
Synonyms: microtubule minus end
Parent terms: is a microtubule end
